Organism: Homo sapiens
Source: MSigDB 2026.2.Hs, GO cellular component

Members (249):
ACTB, AGO1, AGO2, AGO3, AGO4, AICDA, AJUBA, ANG, ANKRD34A, ANKRD34B, ANKRD34C, APOBEC3A, APOBEC3B, APOBEC3C, APOBEC3D, APOBEC3F, APOBEC3G, APOBEC3H, ARC, ASZ1, ATXN2, ATXN2L, BMAL1, BPI, BTBD1,
BTBD2, C9orf72, CAPRIN1, CARHSP1, CASC3, CDC42, CELF1, CEP112, CIRBP, CLOCK, CMA1, CNOT1, CNOT2, CNOT3, CNOT7, CNOT8, CNOT9, CPEB1, CSDE1, CTSG, DAZAP2, DCP1A, DCP1B, DCP2, DCPS,
DDX1, DDX19A, DDX19B, DDX25, DDX3X, DDX3Y, DDX4, DDX6, DHX36, DHX9, DIS3L2, DYNC1I1, DYRK3, EDC3, EDC4, EIF2S1, EIF3B, EIF4A1, EIF4E, EIF4E2, EIF4EBP2, EIF4ENIF1, EIF4G1, ELAVL1, ENDOV,
EXD1, FAM184A, FLG, FMR1, FXR1, FXR2, G3BP1, G3BP2, GARRE1, GIGYF2, GRB7, GTSF1, HABP4, HAX1, HECA, HELZ, HELZ2, HENMT1, HIPK2, HNRNPAB, HNRNPK, HNRNPU, IGF2BP1, IGF2BP2, IGF2BP3,
INA, IQGAP1, ISG20, KHNYN, KPNB1, LARP1, LARP1B, LARP4, LARP4B, LIMD1, LIN28A, LSM1, LSM10, LSM14A, LSM14B, LSM3, LSM4, LSM6, MAEL, MAP1LC3C, MAPT, MBNL1, MCRIP1, MCRIP2, MEX3A,
MEX3B, MOBP, MOV10, MOV10L1, MYH1, NANOS2, NANOS3, NBDY, NOCT, NUCLEOLIN, NUFIP2, NXF1, NYNRIN, OGFOD1, PABPC1, PABPC1L, PABPC1L2A, PABPC1L2B, PABPC3, PABPC4, PABPC4L, PABPC5, PAN2, PAN3, PARP12,
PATL1, PATL2, PIWIL1, PIWIL2, PIWIL3, PIWIL4, PKP1, PNRC2, POLDIP3, PQBP1, PRKAA2, PRRC2A, PRRC2B, PRRC2C, PSMA2, PSMA4, PSMA6, PSMC2, PSMC3, PTBP1, PUM1, PUM2, QKI, RAC1, RBFOX1,
RBM20, RBM4, RBPMS, RBPMS2, RC3H1, RC3H2, RNF135, ROCK1, ROCK2, RPL28, RPL6, RPLP0, RPS4X, RPS6, RPTOR, SAMD4A, SAMD4B, SERPINB1, SHFL, SMG1, SMG5, SMN1, SMN2, SNCAIP, SNRPG,
SNRPGP15, SQSTM1, SSB, STAU1, STAU2, SYNE1, TARDBP, TDRD1, TDRD5, TDRD6, TDRD7, TDRD9, TDRKH, TIA1, TIAL1, TNRC6A, TNRC6B, TNRC6C, TOP1, TRIM21, TRIM23, TRIM25, TRIM5, TRIM71, TUBA1A,
TUBB, TUT4, UBAP2, UBAP2L, UHMK1, UPF1, USP5, VCP, WTIP, XRN1, YBX1, YTHDF1, YTHDF2, YTHDF3, ZAR1, ZAR1L, ZC3H12A, ZC3H12B, ZC3H12C, ZC3H12D, ZFAND1, ZFP36, ZFP36L1, ZNFX1

Set: GOCC_CYTOPLASMIC_RIBONUCLEOPROTEIN_GRANULE
cytoplasmic ribonucleoprotein granule
Exact source: GO:0036464
